Organism: Homo sapiens
Source: miEAA, miRTarBase mature

microRNAs (19):
hsa-miR-3616-3p, hsa-miR-3936, hsa-miR-4716-3p, hsa-miR-4519, hsa-miR-3175, hsa-miR-5698, hsa-miR-5693, hsa-miR-6870-5p, hsa-miR-8085, hsa-miR-6731-5p, hsa-miR-6794-5p, hsa-miR-2278, hsa-miR-8073, hsa-miR-6809-5p, hsa-miR-155-5p, hsa-miR-221-5p, hsa-miR-7111-5p, hsa-miR-3144-5p, hsa-miR-4723-5p

microRNA set: LDOC1
